# reticulophagy

Organism: Xenopus tropicalis
Source: Gene Ontology annotations
Aspect: biological process
Evidence codes: IBA biological aspect of ancestor; IEA electronic annotation; ISS sequence or structural similarity

The selective autohagy process in which parts of the endoplasmic reticulum are loaded into autophagosomes, delivered to the vacuole, and degraded in response to changing cellular conditions.

Genes annotated directly (4):
- ufm1 (ubiquitin-fold modifier 1): acts upstream of or within, ISS | involved in, IBA
- uba5 (ubiquitin like modifier activating enzyme 5): acts upstream of or within, ISS
- retreg1 (reticulophagy regulator 1): acts upstream of or within, IEA | involved in, IBA
- retreg3 (reticulophagy regulator family member 3): acts upstream of or within, IEA; ISS

Genes annotated directly: involved in, IBA (16):
- ufc1 (ubiquitin-fold modifier conjugating enzyme 1)
- atg2b (autophagy related 2B)
- atg9b (autophagy related 9B)
- ulk3 (unc-51 like kinase 3)
- atg2a (autophagy related 2A)
- snx30 (sorting nexin family member 30)
- ulk2 (unc-51 like autophagy activating kinase 2)
- bnip3 (BCL2/adenovirus E1B 19kDa interacting protein 3)
- sting1 (stimulator of interferon response cGAMP interactor 1)
- stk35 (serine/threonine kinase 35)
- ufl1 (UFM1-specific ligase 1)
- ulk1 (unc-51 like autophagy activating kinase 1)
- atg9a (autophagy related 9A)
- snx7 (sorting nexin 7)
- rb1cc1 (RB1 inducible coiled-coil 1)
- tex264 (testis expressed 264)

Identifier: GO:0061709
Synonyms: autophagy of the endoplasmic reticulum; autophagy of the ER; endoplasmic reticulum autophagy; ER autophagy; ER-phagy
Parent terms: is a macroautophagy
